# PMC7263916 F4

Organism: Homo sapiens
Source: Enrichr library PFOCR Pathways 2023
Set type: genes read from a pathway figure of a published paper
Resource: https://pfocr.wikipathways.org/

Genes (11):
GSN, ABI2, TG, INS2, VCL, DOCK1, APC, PLP2, PXN, INS, F2

Study: PMC7263916
